Organism: Danio rerio
Source: FishEnrichr library GO Biological Process 2018
Set type: genes annotated to a Gene Ontology biological process

Genes (9):
adcy5, adcy1b, adcy6a, adcy8, adcy1a, si:dkey-206f10, adcy6b, adcy3a, si:ch211-132f19

Gene list: cAMP biosynthetic process (GO:0006171)
